GOMF_ASPARTIC_TYPE_PEPTIDASE_ACTIVITY
Mus musculus, MSigDB 2026.2.Mm, GO molecular function

aspartic-type peptidase activity

Exact source: GO:0070001

Members (30):
Ren1, H13, Casp3, Bace1, Ddi2, Nrip3, Sppl2a, Psen2, Cntnap5a, Sppl3, Nrip2, Astl, Sva, Sppl2c, Ncstn, Ctse, Ctsd, Asprv1, Sval2, Sppl2b, Napsa, Pgc, Psen1, Pga5, Cym,
Bace2, Pip, Ddi1, Clec4a3, Casp7
